Organism: Mus musculus
Source: miEAA, miRWalk GO mature

microRNAs (6):
mmu-miR-425-5p, mmu-miR-146a-5p, mmu-miR-9-5p, mmu-miR-136-5p, mmu-miR-26a-5p, mmu-miR-34b-5p

microRNA set: GO0071383 cellular response to steroid hormone stimulus
